Organism: Mus musculus
Source: Rat Genome Database disease ontology annotations
Evidence codes: IAGP association of genotype and phenotype; ISO sequence orthology

Genes annotated directly (2):
- Atp8a2 (ATPase, aminophospholipid transporter-like, class I, type 8A, member 2): IAGP from MouseDO; ISO from CTD; ISO from ClinVar PMID:25741868
- Vldlr (very low density lipoprotein receptor): ISO from CTD; ISO from ClinVar PMID:18043714

Further genes annotated to more specific terms (2):
- Wdr81 (WD repeat domain 81)
- Ca8 (carbonic anhydrase 8)

Disease: cerebellar ataxia, impaired intellectual development, and dysequilibrium syndrome
A syndrome characterized by congenital onset of nonprogressive cerebellar ataxia, disturbed equilibrium, and mental retardation, associated with cerebellar hypoplasia.
Identifier: DOID:0050997
Synonyms: autosomal recessive cerebellar ataxia with mental retardation; autosomal recessive cerebellar hypoplasia with cerebral gyral simplification; CAMRQ; CAMRQ syndrome; cerebellar ataxia and mental retardation with or without quadrupedal locomotion; cerebellar ataxia, mental retardation, and disequilibrium syndrome
Parent terms: is a autosomal recessive cerebellar ataxia; is a intellectual disability; is a syndrome
Child terms with annotated genes: cerebellar ataxia, impaired intellectual development, and dysequilibrium syndrome 1 (1); cerebellar ataxia, impaired intellectual development, and dysequilibrium syndrome 2 (1); autosomal recessive spinocerebellar ataxia 34 (1); cerebellar ataxia, impaired intellectual development, and dysequilibrium syndrome 4 (1)
